# Small_Intestine-gut endothelial cell

Organism: Homo sapiens
Source: Harmonizome dataset Tabula Sapiens Gene-Cell Associations
Set type: cell type
Association: gene-cell type associations by differential expression of gene across cell types
Measurement: gene expression by RNA-seq

gut endothelial cell from small intestine associated with CL_0000131 (Tabula Sapiens)

Genes (100):
- MMRN1 (multimerin 1)
- TTN (titin)
- PRPS2 (phosphoribosyl pyrophosphate synthetase 2)
- TPM1 (tropomyosin 1)
- RND1 (Rho family GTPase 1)
- ABCA3 (ATP binding cassette subfamily A member 3)
- NREP (neuronal regeneration related protein)
- EHHADH (enoyl-CoA hydratase and 3-hydroxyacyl CoA dehydrogenase)
- KHK (ketohexokinase)
- SLC8A1 (solute carrier family 8 member A1)
- CSTB (cystatin B)
- RAB11FIP3 (RAB11 family interacting protein 3)
- PYGM (glycogen phosphorylase, muscle associated)
- APOA1 (apolipoprotein A1)
- GATM (glycine amidinotransferase)
- ROM1 (retinal outer segment membrane protein 1)
- BAMBI (BMP and activin membrane bound inhibitor)
- PBLD (phenazine biosynthesis like protein domain containing)
- SLC25A4 (solute carrier family 25 member 4)
- LAPTM4B (lysosomal protein transmembrane 4 beta)
- PKIA (cAMP-dependent protein kinase inhibitor alpha)
- CRYZ (crystallin zeta)
- AK4 (adenylate kinase 4)
- ABCG2 (ATP binding cassette subfamily G member 2 (JR blood group))
- ACP5 (acid phosphatase 5, tartrate resistant)
- NAV1 (neuron navigator 1)
- GSTM3 (glutathione S-transferase mu 3)
- FLNC (filamin C)
- DOK4 (docking protein 4)
- C8G (complement C8 gamma chain)
- PFKP (phosphofructokinase, platelet)
- AKR1B1 (aldo-keto reductase family 1 member B)
- FILIP1 (filamin A interacting protein 1)
- EMC10 (ER membrane protein complex subunit 10)
- ALDOB (aldolase, fructose-bisphosphate B)
- SPINK5 (serine peptidase inhibitor Kazal type 5)
- LPCAT1 (lysophosphatidylcholine acyltransferase 1)
- CRYL1 (crystallin lambda 1)
- PRSS3 (serine protease 3)
- CMBL (carboxymethylenebutenolidase homolog)
- WFIKKN1 (WAP, follistatin/kazal, immunoglobulin, kunitz and netrin domain containing 1)
- RBM24 (RNA binding motif protein 24)
- PHYHIPL (phytanoyl-CoA 2-hydroxylase interacting protein like)
- NKX3-1 (NK3 homeobox 1)
- S100P (S100 calcium binding protein P)
- LRRK2 (leucine rich repeat kinase 2)
- BHMT2 (betaine--homocysteine S-methyltransferase 2)
- ISYNA1 (inositol-3-phosphate synthase 1)
- TMOD1 (tropomodulin 1)
- SLC16A4 (solute carrier family 16 member 4)
- TSPAN2 (tetraspanin 2)
- SLC45A3 (solute carrier family 45 member 3)
- GCHFR (GTP cyclohydrolase I feedback regulator)
- PPP1R12B (protein phosphatase 1 regulatory subunit 12B)
- RNF152 (ring finger protein 152)
- ITGA8 (integrin subunit alpha 8)
- FDX1 (ferredoxin 1)
- CSF3 (colony stimulating factor 3)
- KBTBD11 (kelch repeat and BTB domain containing 11)
- SERPINE1 (serpin family E member 1)
- MSMB (microseminoprotein beta)
- SLC30A3 (solute carrier family 30 member 3)
- SMIM24 (small integral membrane protein 24)
- FN1 (fibronectin 1)
- DUOX1 (dual oxidase 1)
- PRICKLE1 (prickle planar cell polarity protein 1)
- MDH1 (malate dehydrogenase 1)
- TMEM88 (transmembrane protein 88)
- PRSS27 (serine protease 27)
- ECHDC3 (enoyl-CoA hydratase domain containing 3)
- SC5D (sterol-C5-desaturase)
- APOB (apolipoprotein B)
- NES (nestin)
- DENND5B (DENN domain containing 5B)
- NEXN (nexilin F-actin binding protein)
- C5 (complement C5)
- PDLIM5 (PDZ and LIM domain 5)
- PCDH7 (protocadherin 7)
- CCDC80 (coiled-coil domain containing 80)
- HILPDA (hypoxia inducible lipid droplet associated)
- ANGPT2 (angiopoietin 2)
- KL (klotho)
- GIPC2 (GIPC PDZ domain containing family member 2)
- CCDC141 (coiled-coil domain containing 141)
- SHMT1 (serine hydroxymethyltransferase 1)
- GDA (guanine deaminase)
- APOLD1 (apolipoprotein L domain containing 1)
- BDH2 (3-hydroxybutyrate dehydrogenase 2)
- ALDH1A2 (aldehyde dehydrogenase 1 family member A2)
- TPM2 (tropomyosin 2)
- KCNJ15 (potassium inwardly rectifying channel subfamily J member 15)
- TESC (tescalcin)
- MLF1 (myeloid leukemia factor 1)
- MEIS2 (Meis homeobox 2)
- FTL (ferritin light chain)
- DNAJC12 (DnaJ heat shock protein family (Hsp40) member C12)
- MT1G (metallothionein 1G)
- ETV1 (ETS variant transcription factor 1)
- SLC16A1 (solute carrier family 16 member 1)
- MYL9 (myosin light chain 9)
